Organism: Homo sapiens
Source: Harmonizome dataset ENCODE Transcription Factor Targets (part 4 of 4)
Set type: transcription factor
Association: target gene-transcription factor associations by binding of transcription factor near transcription start site of gene
Measurement: transcription factor DNA-binding by ChIP-seq

Genes, continued:
TRPV5, MIR1915, GP6, PRKCB, RNF207, HOXB6, SNORA44, UTP25, MS4A3, KCTD20, LOC100506023, TSPAN17, PIWIL2, PINK1, PPOX, MIR3648-1, TF, CISD2, CCT6A, THRB, ABCB8, RFC4, RBBP6, EXOSC1, SDF2L1,
SIK3, NKAPD1, SUGP2, TVP23B, FLJ40194, NFXL1, PPP2CA, TSHR, IGF1R, ATF7, FBXO28, TOPORS, INTS6L, THOC5, RAB33B, CISD3, CNIH1, RIMKLA, NEAT1, CTSC, PTK2, ICE1, VAMP8, GCC1, LIPT1,
NEK7, ORM1, TEP1, MIR3939, FBF1, SLC22A4, UBASH3A, CAAP1, ACAD8, APLP2, FAM149B1, INTS4, IFIH1, CCDC32, NR5A1, PHF6, EEF1G, PPIB, CLINT1, CNST, FDX1, PTPN2, MVD, ANKRD12, SCNN1A,
PPFIA3, ARHGAP44, COQ10A, NLK, LARP4, SYP, DUS3L, NUSAP1, CFL1, LNX1, PHF23, H3C3, AMD1, ING1, TBXAS1, MED15, MEIS1, DLGAP5, MPZL3, CEBPZ, HVCN1, SNAPC5, ARHGEF10L, CTSL, FOXO1,
LEKR1, UPP1, KIF18B, IFT25, BBS1, BBX, FZD1, LOC100652770, GNPDA2, SLC17A9, GBA1, NKPD1, CKAP2L, NFU1, CLDN1, SLC49A3, CD276, TTLL12, TAPT1, MYO5B, HPS5, SCAMP2, ANO10, RBSN, MIR375,
MIR155, MICALL1, METAP1D, NPHP3-AS1, MED22, LMBR1L, SNORD139, IRF2, GSAP, FAF2, BRD7P3, NRSN2, RCOR3, NAA38, ALMS1, APEX2, SNORD49A, DOP1A, LINC01963, FAH, COPS7A, HSPE1-MOB4, B4GALT1, NOP14, MELK,
SLC35E4, SFR1, PAXBP1-AS1, LOC440434, MIR17HG, NDUFB9, PROSER2, FAM24A, NGRN, SNORA52, MIR3610, PDGFC, TMEM62, IKBKB, ANKRD20A5P, MARCHF7, CENATAC, KBTBD8, SMIM29, DNAJC16, TRIB3, VEGFD, SLC7A1, DAP3, LOC100507217,
ROR1, GADD45B, HSD11B1L, PQBP1, LRRC2, H2BC11, CLTC, OPHN1, MT2A, CCND1, DEPDC5, AKR1B1, MIR4309, CILP, TMEM198B, TTC23L, USP5, TMEM45A, LIME1, PIGB, RPS19, PRRG4, PGLS, CMPK1, CENPM,
TMEM67, CES1, RPL36, SNIP1, C21orf91-OT1, SNORA13, TUFT1, SENP7, TMCO2, FHOD1, PRORSD1P, CCDC97, ARCN1, RBM42, GCC2, STAG3, EEF1AKMT3, TBC1D5, DELE1, ME2, DORIP1, RIDA, MLLT10P1, CHRNA2, PIDD1,
PRPSAP2, DLX2, SLK, BTN1A1, MLF2, SLC37A4, TMEM263, PAK6, MED18, SPMIP8, NBEAL1, SPRED1, RUNDC1, RBM15B, LOC100506804, SLC22A15, TMEM214, REST, TP73, EIF2AK2, PSRC1, BSG, AMFR, RWDD4, PKN1,
NUCB1, COPG1, BCO1, DENND1C, GLDC, APOOL, TMEM168, DOCK7, CBFA2T2, RNF41, LINC00222, ARTN, NEK11, DHX33, NICN1, EEF1B2, PPIF, MRPS17, RTN4R, SLC51A, OR7G1, MRPL42, GAB3, MIR3184, AHNAK2,
PTGES2, SMUG1, COMMD8, PPP2R5C, SELENBP1, KCNJ11, DSC2, KRT222, C8orf58, RPS6KC1, PAAF1, RPS21, ALDH1L1, CDC27, EHMT1, THUMPD3, GNG3, CLASRP, ATXN2, CLTB, DPP9, SNAP23, UCP3, AVEN, LOC339803,
PSMB5, ARSH, BMS1, BASP1-AS1, CPNE1, SMIM8, IRAG1-AS1, POLB, SNRNP200, HNRNPD, STARD13, URB1, METTL25B, MRPL10, COG4, RUNDC3A, CPD, LOC81691, CCDC12, TGOLN2, ARHGAP28, DNALI1, KATNIP, EFHD1, LIN7C,
ADAR, C1orf220, LRP6, EPC1, SPTA1, ST13, C10orf95, INTS3, TBC1D2, CLK1, ABHD4, EFNA2, CEP131, PDCD2L, NME7, TRPV2, LRWD1, SNX6, MREG, BIRC6, IMP4, FXYD1, SLBP, MAGI3, REV3L,
USP33, RHOBTB3, CC2D1A, RAB17, LRP12, PCYOX1, HARS1, THUMPD2, POR, TYW2, PLAA, SACK1A, CYP8B1, PIK3R3, MPZL1, SH3YL1, TMEM177, BID, CBLN3, CNIH4, GGTA1P, PLK4, TMEM128, DDX28, TEDC1,
EMC7, PRR5-ARHGAP8, NAA30, SPHK2, TMEM134, RORC, FIBP, NHLRC3, QSER1, GPR17, GNL3L, TNFAIP3, CIMIP6, PKIG, RNF32, PPIH, PANK4, CCDC110, SEC24C, COQ3, SNORA55, TTYH2, SVIL, TRIM69, EDEM2,
CALB2, PCYT2, LRRC58, PSMD9, ZNRD2, CMTM3, MBIP, FANCA, LOC100379224, PGM3, DDIAS, FBXL22, CTNND1, PEAR1, CRIPT, DIAPH3, MSMO1, NFIL3, PAFAH1B3, ALG1, SLC7A5P2, COG2, PKIB, CLK4, SP1,
AMDHD1, PLEKHB2, CACUL1, ARID5A, ACVR1C, PKNOX1, CENPS-CORT, CDC42BPG, RCAN1, TIMM50, CCDC175, KLHDC7A, HMGA2, MTHFD1L, MCU, RAB36, LOC100507537, PLCB3, TXLNG, ARL6IP5, EXOC3L1, NUDT18, SLC9A1, KLK1, HMGN5,
GDAP1L1, RUSC2, THG1L, MORF4L1, TMEM63A, GNB1L, SLC38A3, LINS1, SPCS1, GORASP1, MRPL58, SLC9A3-OT1, MCCD1, CYCS, SUMO3, METTL23, TYW5, DENND1A, RBM28, PLIN3, RBM12B, INTS6, SLC1A4, PM20D2, WASHC3,
HOXC5, TDP2, LOC100505478, TSPYL1, GAS5, MIR145, C1D, HMGN3, PEX11B, FAM53C, PPFIBP2, GDF11, PAFAH1B1, DHPS, ANO3, PSMD13, RMND1, EXOSC6, ERBB3, TMEM198, ALOXE3, RUSC1-AS1, RNF216, NUB1, MRPL39,
AKIRIN2, FRMD5, GLA, CTNNA1, HIF1A-AS2, KIFAP3, SCAND1, MRPL15, BBOF1, DDRGK1, CWC25, TMEM253, HOMEZ, TGIF2, SLC25A44, RABGGTB, INPP1, AGRP, CHCHD2, EHD1, MIER2, ADH4, TAB3, NUCLEOLIN, ENO3,
FAAH, ENAH, IPMK, KIF14, NEURL1, MIR570, FAM89A, BRCA2, KYAT1, DMAC2, LUC7L, SLC31A2, HRG, STK26, TECPR2, LAP3, KRT19, PI4K2B, GFOD1, UGT8, CDC37L1, SYDE2, UPRT, MRPL37, PGRMC1,
TAS2R19, RALGAPA1, BACC1, ERI3, SFMBT1, DUOXA1, RNF138, SDC2, CDC123, CLOCK, RNF214, GALNT11, UBXN2B, APH1B, MAN2C1, SLC38A9, ARPC3, NCKIPSD, CNRIP1, SRF, PRNP, MIR4500HG, DR1, MIR3687-1, LTV1,
CDKN2AIP, GPT2, VPS35L, MIR4672, GTF2H3, CACNB4, SLC4A1AP, GPR180, FANCD2, EVI2B, COTL1, TCP11, BRAF, EIF2AK4, OLMALINC, STK25, DOLK, PIP5K1C, TARS1, CIDEC, SAMTOR, SEC24B-AS1, CBR4, STEAP2, NUP153,
PLD3, ATF7IP, TMEM51, CEBPB, SSC4D, RMDN1, LGALS1, MIR4322, SERPINF2, SPIN4, KEL, FLJ30679, RRS1, EDEM3, NAB1, E2F8, MBLAC1, RCHY1, B4GALT3, PTTG2, MAFF, CRTAP, SNORD101, ABCC5, MARVELD2,
AGTPBP1, COPS4, MCUR1, AKR1E2, SH3BGR, SLC43A2, PRAC2, PDE4DIP, SNHG5, GOT1, MIR193B, NDUFA12, MIR1-1, TMCO1, TERC, CLCN3, MMUT, NPLOC4, LTA4H, ST6GALNAC6, HDAC2, SCNN1G, RNU6ATAC, HNRNPAB, SEC61A2,
PPM1K, RUFY1, TUG1, PAPOLG, ACVR1, COQ8A, HNF1A-AS1, SWAP70, HUS1B, CANT1, FNDC5, CARD6, ODR4, HNF1A, DCTN3, PYCARD, CLCN2, HMGCL, FAM50B, MTX1, SPRR2B, LRRC8D, HBS1L, MTARC1, PTPRH,
NEURL2, KIAA0753, SKA1, SGPL1, RBM18, DYNLT4, AOC4P, COX4I1, ADH6, COQ7, AZGP1P1, IMPA2, SNHG9, BCAP29, UBE2D1, PMM1, ASRGL1, GATA4, FAM120AOS, REXO4, CAP1, MIER1, MIMS2, MEIG1, COPS8,
MPC1, FOXM1, FAAP20, DNAJC28, FUCA1, IRX5, TBC1D12, CIP2A, MIR181A2HG, CIART, GFAP, SNORD74, SDCCAG8, MTRES1, SNORD1A, ENTPD8, USP12, HSD17B11, ATP6V0C, TMEM17, CCDC80, UMODL1-AS1, A1BG-AS1, RPP25L, GOLGA8A,
MRPL36, SELENOP, NECAP2, PDSS1, SRSF9, RIGI, TGFB1, NAPB, CEP89, CDAN1, POLK, ARMC8, CYSTM1, CPEB1, NUDT6, GMNN, DYNC1I2, ORM2, BRD1, SURF4, H4C16, ERP44, INPP5F, ARMC10, TMEM60,
GET4, KRABD3, GGA2, LSM14B, COL18A1, UROC1, C3orf52, RAD54L, SKP1, KLF7, PUS1, OSTF1, SHOC2, RPRM, SLC39A8, MYO18B, SNORD93, SEMA4G, AZI2, KAAG1, MIR554, EIF4H, C4BPA, MUTYH, TPTEP1,
HEXA-AS1, FBXO38, STOM, NKX3-1, RANBP10, USP42, ATRAID, ATRX, ORMDL3, RESF1, DDX50, SAFB2, FLVCR1-DT, MROH6, SAXO2, MISO1, PPP1R15A, RNF32-DT, CRADD, ORMDL2, SNORD1C, ELOVL5, SBDSP1, ARHGEF18, CEBPG,
HNRNPF, IFNLR1, CHP1, MFSD1, MIR4471, ARID4A, SPRYD3, BMP10, EIF3G, STMN3, ANKRD1, EIF3A, ATP6V0E2, TNIK, RAB23, FAM168A, CAD, HIPK1, KIAA0040, PEX19, GTF3C3, FRRS1L, PHF1, KLHDC10, RPUSD2,
CLUL1, SNORD50B, IPO4, ABTB3, SFXN1, ELL, H2BC15, GBE1, NEMP2, PHTF2, TAB1, ALDOC, PTPN11, TMEM273, LOC441242, ATR, DDX23, RHPN1, SEPTIN2, MRPL35, SLC13A4, AP3S2, HSCB, MEN1, PSMA1,
MIR4633, TRAPPC5, CMC4, PTTG1IP, MIR4647, AHSA2P, STBD1, RPUSD3, FGF2, THYN1, RPE, CDK19, ABHD3, PTP4A2, KLRC4-KLRK1, TTC5, DHDDS, CSNK2A2, BSDC1, RNF10, SPCS3, CHPF2, FHIP1B, ALOX12P2, ITGB1,
MTHFD2L, TNFSF4, CRK, TOLLIP, TTC31, AGFG2, DCAF10, CCDC162P, EIF3L, ALS2, SEMA6C, DNAJB12, KDM5A, EVA1A, MED7, OR52B6, NLRC4, SMARCC1, MPLKIP, CYSRT1, NUBPL, ATG14, ADGRF3, PPP1R12C, NDUFS8,
ITPR2, DISP1, APPBP2, C21orf58, CCDC170, TRRAP, SPATA17, RDH11, POLR1F, DAGLB, USP18, NARS2, ANXA11, ALG10, MTCH1, CYP4F3, UHMK1, KXD1, EIF5B, MAPK7, DNAJC22, RNF166, AMOTL2, SMIM20, KLF5,
RAB28, GPR37L1, MIR3128, TMEM52, SF3A2, COPE, DNAAF19, SMAD5, SMARCAL1, GLOD4, PAIP1, MASP1, AP1G2, BTF3L4, MIR1292, PTS, C6orf62, ABI2, LINC02908, CLDN24, SNORD48, KANSL1L, RBAK, POU3F2, C8orf76,
PATZ1, PASK, LINC00200, ADNP, LARGE1, STK17B, ZFTA, FILIP1L, FGL1, TRAPPC9, UNC119, CSNK2A1, DOCK11, RGP1, TOE1, TRMT1, PDK2, ARL6IP6, SLMAP, CNNM4, CSRP2, SUGT1, FES, MCM7, NSUN6,
BTBD1, SPAG9, AMOTL1, MRPS25, TPI1P2, PPP1R15B, LINC01547, CNDP2, PLAC8, ACBD6, AKR1B10, RPS13, DYNC2H1, KRTAP5-7, FRAT1, GTF2F2, COG1, SRSF10, LDHB, SP5, SRPK1, ARID2, AASDHPPT, MAEA, POLR2I,
UGP2, ALKBH3, NT5C2, MYH9, MICU1, TLR10, ASCL2, CHST12, USP39, FUT8, EFCAB11, LOC646626, SLC5A3, CARMIL1, CSAG1, PGM1, POC5, TXNDC15, EML2, KCNC3, PIK3R2, DRG1, PSMB10, PPP2R1A, NUP85,
TTC21A, LAS1L, ARMCX5-GPRASP2, COL1A2, EEF1E1, BBS5, ACAP2, RPLP2, TBC1D25, ACOT2, FASTKD1, PCDHGA5, PCED1B, PCIF1, IL17D, FOXO4, USP22, FSBP, CDC42, DIAPH1, CYTH2, DNAJB14, KIFC2, ITGAE, MTUS1,
POLI, ERV3-1, TMEM237, LAPTM4B, CCL16, C15orf61, KNSTRN, ARPC4, SOX5, BAHCC1, ETFDH, NACC1, NOG, SLC41A2, SPATA20, SPSB2, SQLE, NPM1, SCARNA27, RBM27, SF3B2, MRPS18A, GPR137C, UQCRC2, HEMGN,
EID2, LGMN, BYSL, OPA1, SMCHD1, NIM1K, MIR22, EMP3, PLTP, NUP155, QDPR, RINT1, ALOX12, DYNLRB2, CIMIP2C, EPB41L4A-AS1, RPS27A, AIDA, DLST, IZUMO4, POU6F1, GRHL1, LOC100287015, HLF, LOC100270746,
SPSB1, SEPHS1, TTC13, LOC100505549, UBAC2-AS1, BCL3, CHRNA5, CHMP3, OXSM, PLS1, NME6, POLR2E, LAMTOR4, CLCN6, SLC2A13, IL7, GHR, RNF186, DMRTC2, RCOR2, RAP2C, RHOT1, SPACA9, KAT8, NCBP2,
PAXBP1, CHCHD4, SUPT3H, LTBR, ADTRP, SYMPK, KIAA0408, FOXA1, ADIPOR2, OSTC, JOSD1, CCNE1, SRPRA, STX16, ZNF22-AS1, PPP1R1A, DECR1, ARFIP2, ARL2-SNX15, SF3B3, CCDC6, TPM4, CFAP69, TMEM43, MKNK1,
KAZALD1, SCN2B, CAB39L, TMEM138, ATP5MF, NHLH1, ILF2, CFHR4, SEPTIN7, MIR600, NAT8, DCTD, EHD4, POLD3, CSAD, USP14, DDX46, MPZ, MFGE8, DMXL2, ENTPD4, CTNNAL1, TNKS, ACBD5, GOLGA2,
ELAVL1, LIPG, ACMSD, CNOT3, HINFP, PEX39, UBE2K, GP1BB, MLXIPL, ATP5MJ, AK2, MIR4651, FOXL2NB, GTF2A2, IRF9, KAT2B, LOC100289511, ATIC, UTP23, PRMT2IP, CHST2, OGT, RASD1, AATF, CCDC73,
MCHR1, FAT4, NOM1, NIFK, PPCDC, SCAF1, ATP6V0A1, NOL11, MIF4GD, UBXN8, RBM5, TPM2, MAP2, FAM229B, INHBC, MTHFS, MAD2L1BP, NEDD1, LENG9, DOK6, TFB2M, DAGLA, SREBF2, RIMOC1, POLH,
MIIP, TSPYL4, ISG20, PAICS, KPNA6, NT5DC1, TARS2, MED21, MVK, CASP7, ENTPD3-AS1, FHIP1A, S1PR2, ADIPOR1, PIGN, SLC25A25, SNORD50A, UTP4, PEDS1, DDX39B, SPIN1, HSPBAP1, ICA1, TIGD1, HERPUD2,
GINS3, LRRC61, SPIRE2, LGALS3BP, ALKBH8, TEN1, DOK2, NAA80, MAPDA, SLC17A3, AADAC, PUM1, H4C9, RPL5, DHX57, SUGT1P3, G6PC3, RBL1, PSEN1, DCTPP1, HEMK2, CPEB2, HBQ1, MIR4690, ITPKA,
EARS2, NALF1, SLC35A3, CDCA2, SNORD42B, HERC6, SENP1, ABHD1, C4orf46, MIR4736, RASA3, FDFT1, AURKB, LATS1, SDHD, SS18, AURKA, MRPS27, NRF1, RAB43, RPL34, CCP110, FAM120B, NUDT4B, STC2,
PPP1R12B, MTMR12, GPN3, KHK, SOWAHD, SETD2, CLK3, GLB1, NPTN, SIAH2, NECTIN3, EHHADH, MIR4732, CXCL8, BSN, LOC400655, B3GALNT2, NABP1, POLE3, SCAMP1, LOC389332, ARL16, C12orf43, CASK, DENND1B,
DIP2C-AS1, FBXO10, UFM1, HCG18, CTNNBL1, ATG4D, NAGPA, SPATA33, KCTD7, DYNLT1, ATP6V1F, SRR, ANKRD17, EIF2S2, PPP1R35, PDE6G, SH3RF1, PJVK, MIR424, CTNS, SHPK, KIF9, KLHDC4, MAP3K12, SLC25A10,
PKDCC, ATM, PAWR, CES2, TBCD, TIMP1, TNS1, PHOSPHO2, CDK12, MIR4492, MIR142, NHLRC1, FAM222B, H2AC16, PRKCE, CCDC88A, FKBP14, SCRN2, PLEKHA5, OST4, DPF3, COX10, SLC35E1, PRICKLE1, F2R,
NPHP4, BCL2L1, TM6SF1, DUSP12, CILK1, HMBOX1, NDUFAF2, COPS2, CCNT1, EFTUD2, FBXO5, RNF7, SLC67A1-AS, EMC1, TOGARAM1, CRPPA, SUGCT, CFAP299, RWDD3, RPH3AL, DNAJC2, KAT7, MARCHF3, S100A11, PSIP1,
MRM2, SUMO1, AGFG1, STX4, EIF3B, C10orf71, MTX2, RAMP1, MTHFSD, RCC2, REXO2, FBXW5, INHA, TSACC, RALB, TMEM186, TCAIM, SELENOW, MIR762, SETD5, LLGL1, P2RX6P, TMEM132A, NR1H2, POGZ,
TOM1, TRAF4, SLC30A6, VCF1, SEC24D, TMEM175, A1CF, SNHG3, NSL1, MGAT4A, SPTAN1, CRYZ, EBAG9, FRA10AC1, TWF1, SEC24A, TUBE1, UQCR11, CFAP52, TMEM170B, FTO, PMF1-BGLAP, PDCD10, LOC100505658, LCN8,
STK32B, CASP6, MYO18A, STARD5, SLC25A53, TMEM14A, DUT, PMPCB, BCAS2, AKAP17A, PARL, DNAAF1, DHRS4, CYB5R1, RBPJ, PTPN18, LIAS, SLC46A3, ADGRG3, ATMIN, PDCD11, CTBP1-DT, QRSL1, LOC100507634, FGFR4,
SATB2, TAF13, PPP4R3B, PPP6R1, RBM45, KCTD15, ACTR6, SLC35B1, MUC20, EXOC8, MESD, IKZF3, TANGO2, REDIC1, SDHAF2, PSMA6, ATG16L2, ARHGDIB, CTDSP2, DARS2, ATP11A, IL6ST, AK4, CTCF, MIR3158-1,
RNF20, GNAI3, FLJ25758, HAUS6, DCAKD, L3HYPDH, CNTROB, TBC1D10B, BATF2, AKAP8L, ALG3, RNH1, MRPL38, LRRC41, FYB2, ARID1B, SSU72, ENY2, CREG1, TMEM41B, STK31, USO1, PYCR2, NAP1L5, SMURF1,
MIDEAS, C6orf120, TADA2A, BTBD8, NUP98, C16orf46, RNF26, RPLP1, NDC1, MUS81, PAQR3, CDC42EP3, EEF1E1-BLOC1S5, MIR611, LNX2, PHLPP1, RPL31, DOP1B, LAMC1, KLF6, MCM8, MCCC2, MERTK, CASZ1, RPS6KB1,
CENPC, PRKCSH, NOP10, RBM46, MRPL11, TMEM220, MCCC1, MIR3688-2, IKZF4, MTHFD1, DDX41, ODAPH, RAC1, REXO1, SOST, KLF13, DEPDC7, RGS9BP, DDX11L2, GNB1, HUWE1, KANK3, FAM20B, MOGAT1, SNRPF,
ACTR8, CST3, LONP2, TBC1D2B, SHMT1, TXNL4B, EFNA4, RASA2, RNU4ATAC, USP6NL, NDUFS6, GTF2H5, RECQL4, GPAT4, RNF24, CEP78, HOMER1, MKLN1, NDUFA6, SLC18B1, EIF2B5, SEPTIN9, ONECUT1, CREB1, MIR574,
NDUFAB1, ARNT, SCGB2A1, KIF1B, VPS50, ATP5PD, CIZ1, USP54, MED30, MAPK13, RXFP4, BCL9L, DCTN5, NIP7, AGO3, METTL2A, SLC37A3, EIF1AX, CHIC2, ANKRD35, H2AC7, DNAJC15, MAP3K11, CA13, TSC22D1,
MIR4524A, TAF3, CCDC159, FERMT1, SETMAR, GGCT, H1-4, STRN, SNORA71E, BCL7B, FAM177A1, SLC36A4, ETNK1, RPL22, SPMIP3, RNF170, PIGH, ATP8B3, SLC22A8, TMEM167A, CARNMT1, SNORA6, UBA6, ACOX2, ENOSF1,
CPN2, LETM2, MASP2, GNS, PRDX3, ATXN10, MRPL53, DUSP6, DDX51, DMBX1, ATP6V0A2, MIR4733, HCG11, NCEH1, ORAI3, DAPK3, DNA2, USP2, CTDP1, PWWP2A, DHRS11, RWDD2B, FYTTD1, PIGK, ALG10B,
GYPA, MTRFR, PABIR1, PDZK1IP1, NARS1, ORC4, GINS1, COPA, CCPG1, ATP5PF, GALNT4, RALY, RARB, HNRNPDL, CHMP4B, PRKCI, B4GALT5, HYCC2, CEL, ARLN, NFKB1, SNORA3B, PCCB, RNF149, RBBP5,
TOR1AIP2, KLHL11, FAM3C, BEX4, GMCL1, POLE2, LOC100289361, SLC6A6, EML3, MBL2, MYLK-AS1, AK9, LOC100288846, CARMIL2, SPATA24, PTBP3, PPP1R3C, LINC00475, MIA2, OSBP, ODAD4, ST3GAL6, MTM1, RAD23A, OSGIN1,
SACK1F, LPCAT4, GGT7, PRMT3, RPF2, ASGR2, SULT1A2, OPN5, TNPO3, RPA1, FEZ2, RNF8, CDC42SE1, POMT1, NSDHL, RAVER1, RDH10, FAM199X, CETN2, KLHL18, ANAPC16, NDUFV1, OTUB1, SRP14, FLJ42351,
COL1A1, FOXL2, B4GALT7, HSD17B6, USP9Y, MIR3193, BROX, RPGRIP1L, SCNN1D, CBX3P2, C19orf44, PSPN, BAG4, SLC26A9, HOXB4, MOK, PCNX1, APEX1, PGCKA1, PTGER3, SLC17A2, N4BP2L1, SLC25A39, PLA2G1B, RUSF1,
HLTF, ORC3, DSEL, EVI5, PRSS16, LOC645513, HDAC5, HOXC6, SMIM3, BIRC3, TNFRSF19, FBXO24, MAPKAPK2, MIR3130-1, UQCRH, CCT8, KRT23, EPRS1, CT62, SAT1, TPX2, BDP1, MARCHF4, PLCG2, PPP1R3D,
UTP6, ATP6V1D, CSPP1, PLEKHO2, PPP1R27, IRAK4, KCNG3, TMBIM4, BNIP3L, PSMB2, TMEM65, PRMT5, SLC35E2B, NSUN3, SLC9A5, RAB12, SNORD27, SAR1A, CASKIN2, STK38, PRND, PPM1F, SPI1, C14orf119, ATP5IF1,
MIR639, PCNP, RGL1, ACAD11, ARHGAP21, KMT5A, CYP1A1, UGT1A5, CD2BP2, GAD1, AMBP, LSM4, PIAS4, CLDN7, DGCR6L, COPS5, NUMB, JAG2, SCAND2P, UBR1, CAV2, TRIM71, TMEM161A, AASS, GNA12,
RBPMS, POLR3A, GDPD3, ARMC7, RIC1, PPP3CA, MAP2K7, DLK2, ELMOD2, APLF, TMEM248, GBF1, NOA1, CCDC51, CXCL12, USP40, JDP2, PYROXD1, CSF3, CEP250, KRTAP3-1, DNAAF9, GDAP2, H2AC20, FAM131A,
ACOT8, FAM43B, KCTD3, SNU13, CPNE5, GPATCH11, MIR4729, SCCPDH, LOC643770, PGAP1, SNRPG, P4HB, SEC16B, MIR3960, ARID1A, NEDD8-MDP1, CRB2, HAUS2, CLASP2, CST9, MBOAT2, SLC27A4, SEC13, TOMM5, KIF2A,
DDX24, TEFM, GLYATL1, RAB32, CCDC25, TMEM217, ARHGAP5, PPP6R2, GPR183, PMS2, GALM, AKR1C2, ILRUN, ALYREF, LOC100294362, HPGD, CREB3L1, DERL3, OSGEPL1, LZTS3, ISCA2, BCRP2, APRT, NOP58, CFAP206,
ERCC1, NEMP1, GEMIN5, HYCC1, LTN1, SLC20A1, HSF1, TBX3, MPDU1, ACTN3, C14orf93, LY75-CD302, ARHGAP24, PNPLA6, EOGT, PLCB1, SFTPA2, COX20, PKM, SNX9, KDM3B, NEMF, RFC1, NDOR1, PXYLP1,
PCSK9, ARL4D, CACNB3, SNRPA1, ADRA1B, MIR27A, SERPIND1, BRAT1, SPTSSA, SERTAD3, DISP3, RNF181, GOLGA1, STAU2, LOC100630923, ASB7, DDX25, ROCK2, ANXA2, RUMY4, PLOD3, PSME3IP1, LOC100289495, C5orf63, RFX1,
ATP7A, DUOX1, OGFOD3, GRPEL2, DTWD1, PRMT1, METTL15, GHITM, CHST11, AIFM2, TYW1, CDKN1A, FOXN2, NUP205, CIMIP5, CDK5RAP2, ABCC4, GNL3, LRRC8B, MTX3, POLR1C, NCSTN, TTLL7, CCR5, TPST2,
ERCC8, RAB7A, CYRIB, TMEM39B, TRNP1, MACF1, PA2G4, SENP6, ISY1, UBE2G2, GHRL, RRP7A, MYH7B, FGG, FAABTP, SCAF4, CEBPD, EMX1, SIN3A, EVA1B, SARS2, PRKAR1A, ERCC2, MIR4426, TGFBRAP1,
EPB41L5, IDNK, IRF6, DUSP29, PTPN6, PEX10, DRC7, CAPN1, ABHD11, SOX13, MARK3, THAP12, RAET1E, RFESD, EXO1, MTOR, NEK3, SUZ12P1, ALDH9A1, CENPB, RBM14, NQO1, THAP2, DGCR2, SLC4A7,
SPMAP1, PIH1D1, CCDC83, FBXO48, GIT2, LYPD4, MIR1539, SLC35A2, FUCA2, DTNA, ACTG1, TSN, GLMN, PPP1CC, MSH6, DHX15, MAPK3, CAMTA1, MECP2, CHD3, QPRT, SNX3, HNRNPC, ST7-OT4, PLXNA3,
GGH, CNOT2, MAPRE2, STK40, ALKBH6, PRAME, MAST1, HMX2, ALAS1, KBTBD7, SRSF8, SYS1, HSD3B7, PCGF2, THBS3, BNIP2, PROCA1, GPS2, COG7, EPHA2, KCTD18, SEL1L, GDPD5, DIS3L2, GNA13,
PROC, MYCBP2, ANO8, LRP10, LENG8, PCF11, SPIN3, FANCG, TAFA4, MRM3, KRAS, CDCA7L, PIGC, DNAJB4, CYB5D1, CYP3A7, EXOC4, HARS2, MCM10, NCOA5, SUN5, NUP50, HAGH, ATF7IP2, TTI2,
PEX26, ARMC3, NENF, ACTR2, DPH1, APOBEC1, KBTBD2, AP2S1, TMPPE, FUBP3, MAPT, ATG2A, LOC653486, SNORA74B, TOB1, U2AF1L4, ASAH1, GK5, SLC11A2, CEP170B, HACD1, NDUFB7, AVIL, LIMD1, STAR,
CROT, TPRA1, TMPRSS11F, MAB21L4, PCNA-AS1, FGA, LOC647323, LINC00189, MIR548A2, TUBA1B, FBXO21, ITGB5, FUT6, RNF144A, CD160, PIGY, ECM1, RNASE2, BBC3, EPS15, MRPL45P2, LAD1, TNFRSF10A, RHOF, MTERF2,
CHIC1, SRP19, SIN3B, MST1P2, PREPL, MIR2276, H3-3B, JADE1, CLEC4M, PCDHB7, PLGLA, MEPCE, LRCH3, C21orf91, CLVS1, ISY1-RAB43, ABHD14A, CCDC186, CD80, ERMP1, IFTAP, DKC1, CEP76, COQ4, PEG3,
MAP4K3, SFT2D1, DSCR8, CCNG2, SREK1IP1, HDIP1, GPATCH2, MTSS1, SPAG1, PLOD2, PHETA1, MAOB, PTPA, HTR5A, PDAP1, C17orf75, MIR2110, HJV, AARSD1, UBE3A, SMYD3, HELZ, KIF24, E2F6, CENPE,
GPATCH4, PIKFYVE, RRAGA, CDIP1, AVL9, ABL1, RRN3P3, STARD3NL, DIPK2A, PABPC1, GIPC2, CDC23, C1orf35, ATP5MC3, SMARCB1, DDIT3, LMO2, RMC1, SYNGR4, DRAM2, NT5C3A, NGDN, NCR1, GPSM2, MTFR1,
SCP2, PIF1, EFHC2, TCEA1, TMEM129, IMPDH2, NUP35, FST, SLC38A6, CCDC167, POLL, RIPK1, CFAP263, ANXA6, CAPG, MIR4655, NXT1, SPRY4, CNPY3, KIAA2013, PECR, TBC1D31, GOLGA4, MARCHF5, RRP9,
OXR1, PCTP, SLC25A5, RNF187, PELI1, MUC1, SMPDL3A, ADO, ETV5, SEPTIN1, INCA1, KIF27, S100A13, CDC26, ENPP1, FAM124B, JUP, SSBP4, PTPN12, CCNDBP1, MIR3656, FZD2, ASPN, MRPS14, B3GALT6,
CNOT6L, HMGN2, PUS10, SLC3A2, TCF7L1, ST6GALNAC1, MSL2, FBXO46, SMIM5, SERBP1, ITPRID2, JARID2, LOC100129917, MTO1, COX7A2L, BEND6, CERS6, DNAL4, ABHD14B, MIER3, SAMM50, SREK1, ABAT, ASTE1, LRP5,
COX6B1, AAMP, TTC17, POLM, SLC30A5, NSRP1, CAT, OLFML3, TPR, CDHR4, MRPL49, LYSMD1, RIOK3, APBA1, FNTA, RGS5, CHCHD7, EML4, SEC16A, FBXO16, FAM171A2, CALM2, MOCS1, INAVA, PRR19,
HNRNPA2B1, GTPBP8, FYCO1, PYGL, GTF3C4, H4C11, NGEF, HIKESHI, ADAM19, AGAP3, LOC100505795, MIR663B, CPT2, LMBRD2, KLHL6, INCENP, POC1A, FAM133B, HEATR6, SUB1, PFAS, BIRC2, SGMS2, LOC100129518, LIG4,
EFR3A, UROS, CUTA, SLC25A17, KRABD4, PHF19, HINT3, PPP4R2, APP, DLL4, PALM3, CA14, TAX1BP1, NPC1, SNX21, SEC61B, GATB, CELSR3, NPAS2, CDC42EP2, CALCOCO2, IFT46, SLC27A1, SAMD4A, ELOVL6,
NDUFB5, ANKS6, SNORD51, FGF8, UQCC4, TTR, PRR23B, CYP51A1, RNF44, SNHG32, NCK1, DMTF1, DNAJC7, CCDC14, SIX4, SNORA15, MIR3609, PHKA2, G3BP1, DHX32, CDKN2D, COPB1, BICDL1, C12orf57, ISCA1,
STK11IP, BPGM, PRKCA, BRME1, TM4SF1, CHAF1B, HACD3, FTSJ3, PFKFB3, THAP5, TRIB1, NIPSNAP3B, SNORD25, ST7, LILRA2, GADD45A, APOC2, TAF1C, PHKB, SENP3-EIF4A1, APOC1, CLCN7, TSPAN31, WHRN, FBLL1,
SMAGP, NMRAL1, MIR4740, KDSR, ABHD5, SEMA4B, PPFIBP1, GTF3C6, CCNYL1, NCR3LG1, PHAX, SOCS5, METTL17, CCDC142, MYO16, UBE2N, PRDM10, TMED9, LOC100134868, CRKL, LOC643339, LINC01465, HYPK, SLC2A4RG, UBAP1,
RAB4B, ATF6, PPP2CB, LAMB2, LDLRAP1, DCAF8, FEZF1, PPARGC1B, TSEN34, TRIM59, RPN2, TJP1, DVL1, ENDOD1, ETV2, H4C1, LUZP6, EXOSC2, SRRM3, ALG2, METTL22, EXOSC4, SF3A3, PRPF40B, NKAP,
MRPL19, RAB5IF, MIR1306, ARPC4-TTLL3, CAMTA2, DNAJC24, FMR1-AS1, NDUFAF7, CA1, STEAP3, TLL2, GINS4, CMTR2, AHCYL1, SLC30A9, TM4SF4, DHX8, FIRRM, NMD3, DDIT4, DNAJC19, ST8SIA1, GRN, MIR4515, FAM47E-STBD1,
PSMA7, GUSBP5, PA2G4P4, STIM1, FAM227B, TBCC, ADAMTS16, MYOM3, ANXA1, BRD10, SNX30, FURIN, CPPED1, CD164, PFDN2, RAF1, OR52A1, RAB18, CHML, TCP11L1, SNORD60, EP400, PSME3, KIF13A, NDUFB4,
PARP3, CEP164, CASD1, ANP32A, MAN2A1, RPSA, CLDN25, AP1S3, TPP1, TLE3, PFDN5, JAK2, CDKN2C, ST6GAL1, CHD2, SNORD46, BLTP2, PUS3, ING2, C3AR1, UVSSA, MPHOSPH8, ABCB10, ISL2, ADRA1D,
ERBB2, RABGGTA, MIA3, SANBR, PNP, B4GALNT1, POFUT4, CBL, DTD1, MAGEF1, SUN1, LIPA, CBX5, DHX38, RAB5A, ANKRD36, BORCS7, FRS3, SUGP1, MBNL3, S100A1, OGFOD1, FAM234B, DUSP13B, CXXC1,
BLCAP, RNF169, ACTB, RPS4Y1, DUS4L, MRPS18C, C11orf24, SLC39A14, ADK, TPCN1, SBK3, TMEM256, IKZF1, ICAM2, SEPTIN10, SPACA3, RPL39L, HADHA, PACRGL, RRM2, MIR548B, PRR15, TGDS, PDHB, FEM1A,
SSR1, NIPA2, BORA, CBX8, MALAT1, SIRT7, BAMBI, DOCK8, EXOC5, TMEM42, PI4KB, SNORD2, CTSV, ATXN7L1, INSIG2, STX12, RPL26, TMEM115, RNASEL, PLEKHA7, FAN1, SCARNA16, CEP290, BPTF, CHCT1,
DUSP1, GFOD3P, TBX10, BCAR3, SMTN, TIMM8B, MPG, UBASH3B, PLOD1, DRAM1, KIF16B, PRDM8, CARD8-AS1, SBDS, SLC16A5, FAM219A, TIMM10, TFAP4, SNX2, FPGT-TNNI3K, STK4, MTERF3, CYP4A11, MRPS7, ATP2A3,
PARP1, DHCR7, IL13RA2, DOC2GP, BTBD9, SLC25A38, PFKFB2, FDPS, SDCBP2, KRTAP2-1, AFG3L2, MND1, ARHGAP27, GGA1, RTEL1, PSMC2, INTS13, NUDT1, FASLG, HNRNPU, UBE2E3, ARHGEF1, MCEE, GRK2, DHRS3,
GLCCI1, NOP56, KCNMB3, INPP5A, ARRB2, TRDMT1, AFP, FRK, USP37, H2BC4, CCNG1, PRPF31, SLC10A7, TYW3, DSTN, RITA1, SELENOM, MTPAP, RNF111, PDE4A, FKBP7, AEBP2, ABCD4

Set: ARID3A
AT rich interactive domain 3A (BRIGHT-like). This gene encodes a member of the ARID (AT-rich interaction domain) family of DNA binding proteins. It was found by homology to the Drosophila dead ringer gene, which is important for normal embryogenesis. Other ARID family members have roles in embryonic patterning, cell lineage gene regulation, cell cycle control, transcriptional regulation, and possibly in chromatin structure modification. [provided by RefSeq, Jul 2008] (NCBI Entrez Gene Database, 1820)
Link: http://www.ncbi.nlm.nih.gov/gene/1820
